Organism: Homo sapiens
Source: Enrichr library Rare Diseases GeneRIF ARCHS4 Predictions
Set type: genes associated with a disease
Resource: https://www.ncbi.nlm.nih.gov/gene/about-generif

Genes (200):
FAM117A, RANBP10, NFE2, XK, SHMT1, DNAJC9, HBBP1, PCTP, PSMG1, TAL1, PIGQ, CYC1, UBAC1, E2F2, ARG1, SLC4A1, ANP32B, BCL2L1, EPOR, STOM, PRDX2, FAH, PRG3, F9, TRAK2,
RILP, E2F4, RAB3IL1, HBD, GYPA, CCDC12, DPM2, HBQ1, ELOCP19, ABCB10, GYPE, MMP8, AGXT, XPO7, TFRC, PKLR, C8A, GMPR, GYPC, GATA1, RIPOR3, DHRS13, KIF2C, EPB42, TESC,
SLC43A1, SPTA1, MAT1A, FHDC1, APOC1, MPC2, NUDT4B, GLRX5, AC073850.6, AQP7P1, DEFA3, OSBP2, PIM1, CNTROB, PRRT4, LYL1, HBM, DEFA1, IFIT1B, CCT3, KCNH2, ABCB10P4, NATD1, TBC1D22B, HMGB2,
DDI2, AK2, BMP2K, RNF123, GSTO1, MINPP1, SPTB, TFR2, SLC43A3, RBM38, HBB, HBG1, CYP2C8, SERPINC1, GTSF1, LPIN2, STK11, PGLYRP1, KMT5A, YIF1B, CFHR2, PRAME, ALAD, CA1, CTC-756D1.1,
CEP85, FAM178B, TLCD4, ERFE, SMIM1, TP53I13, EIF2AK1, TFDP1, HMBS, SLC25A39, GYPB, PHF19, PYCR2, RHAG, KAT5, EPB41, SDHB, NUDT4, NMNAT3, FH, CYP2E1, DEFA4, GAGE1, MIMS2, NCOA4,
MFSD2B, REXO2, MRPL37, UROD, RFESD, DMTN, CHIC2, YOD1, PAQR9, ERMAP, RENBP, NUDT4P2, OR51B5, CCT7, RERGL, HK1, SLC1A5, LMAN2L, ITIH1, RUMY3, KEL, TRIM58, TSPO2, HEMGN, GIGYF1,
OR51B4, HPS1, KLF1, ICAM4, CDC45, TSPAN17, SLC38A5, BLVRB, DNPH1, TRIM10, CREG1, GFUS, SLC6A9, CAT, UROS, MDH2, CSNK2B, AHSP, FECH, STRADB, SLC25A37, SPR, ATP6V0B, HSD17B6, ANK1,
SND1, HAO1, RAD23A, HP, FBXO7, CPOX, RCL1, HBG2, TMCC2, SLC29A1, AMMECR1, YPEL4, RHCE, CR1L, SSX1, PCCB, BSG, AZU1, IFRD2, TALDO1, RNASE3, HBA1, SLFN14, MPP1, MARCHF8

Gene list: Acute intermittent porphyria
